Organism: Gallus gallus
Source: Gene Ontology annotations
Aspect: molecular function
Evidence codes: IBA biological aspect of ancestor; IEA electronic annotation; ISS sequence or structural similarity

Genes annotated directly (2):
- ASPA (aspartoacylase): enables, IEA; IBA
- PM20D1 (peptidase M20 domain containing 1): enables, IBA; IEA; ISS

Genes annotated directly: enables, IEA (7):
WDYHV1, BTD, LOC107056139, LOC121106470, ASAH1, NIT2, VNN2

Further genes annotated to more specific terms (47):
- A0A3Q3AMM4
- A0A8V0ZPL7
- AADAC (arylacetamide deacetylase)
- ACER1 (alkaline ceramidase 1)
- ACER2 (alkaline ceramidase 2)
- ACER3 (alkaline ceramidase 3)
- ACY1 (aminoacylase 1)
- AFMID (arylformamidase)
- AGA (aspartylglucosaminidase)
- AMDHD2 (amidohydrolase domain containing 2)
- ASNS (asparagine synthetase (glutamine-hydrolyzing))
- ASPG (asparaginase)
- ASRGL1 (asparaginase like 1)
- CAD (carbamoyl-phosphate synthetase 2, aspartate transcarbamylase, and dihydroorotase)
- CAT (catalase)
- CTPS1 (CTP synthase 1)
- FAAH (fatty acid amide hydrolase)
- GLS2 (glutaminase 2)
- HDAC1 (histone deacetylase 1)
- HDAC11 (histone deacetylase 11)
- HDAC2 (histone deacetylase 2)
- HDAC3 (histone deacetylase 3)
- HDAC4 (histone deacetylase 4)
- HDAC7 (histone deacetylase 7)
- HDAC8 (histone deacetylase 8)
- HDAC9 (histone deacetylase 9)
- HINT3 (histidine triad nucleotide binding protein 3)
- LOC121113366 (neutral ceramidase-like)
- LOC429098 (fatty-acid amide hydrolase 1-like)
- NAAA (N-acylethanolamine acid amidase)
- NAALAD2 (N-acetylated alpha-linked acidic dipeptidase 2)
- NADSYN1 (NAD synthetase 1)
- NDST1 (N-deacetylase and N-sulfotransferase 1)
- NDST2 (N-deacetylase and N-sulfotransferase 2)
- NDST4 (N-deacetylase and N-sulfotransferase 4)
- NGLY1 (N-glycanase 1)
- NTAN1 (N-terminal asparagine amidase)
- PARK7 (Parkinsonism associated deglycase)
- PGLYRP2 (peptidoglycan recognition protein 2)
- PIGL (phosphatidylinositol glycan anchor biosynthesis class L)
- SIRT1 (sirtuin 1)
- SIRT2 (sirtuin 2)
- SIRT4 (sirtuin 4)
- SIRT5 (sirtuin 5)
- TGM2 (transglutaminase 2)
- UPB1 (beta-ureidopropionase 1)
- VDHAP (fatty acid amide hydrolase)

GO term: hydrolase activity, acting on carbon-nitrogen (but not peptide) bonds, in linear amides
Catalysis of the hydrolysis of any non-peptide carbon-nitrogen bond in a linear amide.
Identifier: GO:0016811
Parent terms: is a hydrolase activity, acting on carbon-nitrogen (but not peptide) bonds
Child terms with annotated genes: peptide-N4-(N-acetyl-beta-glucosaminyl)asparagine amidase activity (1); N-acetylglucosaminylphosphatidylinositol deacetylase activity (1); beta-ureidopropionase activity (1); N4-(beta-N-acetylglucosaminyl)-L-asparaginase activity (1); amidase activity (5); aminoacylase activity (3); arylformamidase activity (1); glutaminase activity (4); N-acetylglucosamine-6-phosphate deacetylase activity (1); N-acetylmuramoyl-L-alanine amidase activity (1); N-acylsphingosine amidohydrolase activity (7); fatty acid amide hydrolase activity (5); pantetheine hydrolase activity (2); aspartoacylase activity (1); protein-malonyllysine demalonylase activity (1); protein deglycase activity (1); peptide deformylase activity (1); tubulin deacetylase activity (1); adenosine 5'-monophosphoramidase activity (1); N-(long-chain-acyl)ethanolamine deacylase activity (1); arylalkyl acylamidase activity (1); biotinidase activity (1); N-acetylglucosamine deacetylase activity (3); N-formylglutamate deformylase activity (1); omega-amidase activity (1); protein-glutamine glutaminase activity (1); lipoamidase activity (1); protein-N-terminal glutamine amidohydrolase activity (1); deaminated glutathione amidase activity (1); histone deacetylase activity, hydrolytic mechanism (9); protein decrotonylase activity (5); protein de-2-hydroxyisobutyrylase activity (2); protein asparagine deamidase activity (3)
